Curated Gene Ontology annotations of one organism
Evidence codes: ISS sequence or structural similarity

mitochondrial matrix (cellular component, GO:0005759)
- cs (Citrate synthase, mitochondrial): located in, ISS

sarcoplasm (cellular component, GO:0016528)
- mb (Myoglobin): located in, ISS

carbohydrate metabolic process (biological process, GO:0005975)
- cs: involved in, ISS

removal of superoxide radicals (biological process, GO:0019430)
- mb: involved in, ISS

citrate synthase activity (molecular function, GO:0036440)
- cs: enables, ISS

identical protein binding (molecular function, GO:0042802)
- cs: enables, ISS

nitrite reductase activity (molecular function, GO:0098809)
- mb: enables, ISS

oxygen carrier activity (molecular function, GO:0005344)
- mb: enables, ISS

peroxidase activity (molecular function, GO:0004601)
- mb: enables, ISS

Organism: Katsuwonus pelamis
